Organism: Homo sapiens
Source: ChEA3 tissue library, fibroblast
Content: genes co-expressed with the factor in samples of this tissue

Co-expressed genes (300):
RARB, CDR1, SNAP25, ITPR1, GPRIN3, SNAP91, SPTBN1, SYNE1, GRIA2, NCAM2, COL25A1, NCOA1, HIVEP2, CSRNP3, KIF5C, LTF, DCLK1, TTBK1, IGF1, TMOD2, DUSP26, PIK3R1, HLF, PPFIA2, GRM5,
APC, RRAGD, ABCD2, CYFIP2, CRY2, CPNE4, CHST11, RIMBP2, CAMK4, PCSK1N, KIDINS220, TET2, CLASP2, TMEM100, FBXL21P, CNTN1, ADGRB3, RORA, CPE, DLX2, MYT1L, BCL2L1, KMT2C, XPR1, CLCN4,
PPP1R12B, FAM13C, DLX1, THSD7A, BIRC6, NCAM1, MTCL3, PPM1L, KRTAP5-2, FOXK1, RALGAPA1, HERC1, DUSP8, ATRNL1, TRIM9, HS6ST3, SLC4A10, CEP85L, NRXN2, SLC23A2, LRP1B, LNPEP, RUFY3, SYP, R3HDM2P1,
AC012078.2, TXLNB, SBF2, MYCBP2, EFNA3, DOCK3, SRGAP3, ROBO1, DNM3, TRIL, ANK2, SCAMP5, PEG10, SCRT1, SESN3, ZNF385D, WDFY3, NBEA, MYH15, PPARGC1A, MAP3K10, LIN7A, BLTP1, SLC8A3, BRINP3,
ASH1L, SUSD4, CPEB4, BRINP1, NR1D1, NRCAM, MAP2, NRSN1, KBTBD11, OLFM3, STMN4, NSG2, FAT3, PODXL2, ITM2A, KIF1B, AFF4, EGF, FBXW7, SCG2, CDK5R2, TULP4, KALRN, AKAP11, ARHGEF3,
SECISBP2L, CNTN5, ZNF609, DOK6, RAB3A, ATP6V1G2, APBB1, SIAH3, ZDBF2, KIFAP3, DST, SYT1, MGA, GUCY1A2, FOXO6, ZC3H6, RANBP2, UTRN, REV3L, PSD, DDX24, PDE3A, SPAG6, DICER1, ARHGAP20,
BRINP2, DLG2, GPC5, LNX1, MIA3, AC009014.3, LIPK, UBC, LMTK2, NBL1, ATP2B3, HSPA4L, ADGRB2, KMT2A, PPP2R2B, PKIA, BMF, VPS13D, TAOK1, PTPRB, PHF3, SPG11, KIF1A, MYO5A, ATP6V0E2,
ATP6V0A1, ANGPTL1, DYNC1I1, RAPGEF4, PRSS12, MMP16, RGPD5, TCEAL5, GPR149, RGPD8, INSYN1, FAT4, CA11, MED13, HLA-B, SYT11, GASK1B, PHYHIPL, FBXO21, DTX3, MATR3, ENPP5, PITPNM1, APBA1, ARHGEF12,
RLF, CCSER1, ZNF91, BRSK1, RIMS1, CDS2, HAND2, HECTD4, ZFPM2, CLTC, COX6A1, ANKRD17, ZDHHC11B, RRM2B, UBR5, SLC22A17, HOXA10, PSD3, VPS13C, CYP26B1, NAP1L2, TBC1D9, AKAP9, PNOC, PLCXD2,
LSAMP, KIAA0513, RABEP1, PRICKLE2, TSHZ2, GTPBP1, ZFR, GDF11, CEP350, PALMD, POU2AF3, RLIM, ATP8A1, PCLO, TNRC6B, DHRS3, SF3B1, HOXA9, TUB, SCD5, GABRB2, CCNL2P1, VAV3, PDE4DIP, ENHO,
RALGAPB, PTGER3, NCR3LG1, OXCT1, THRA, NPNT, FZD1, NCOA3, SLC7A14, CPLX1, ASTN1, HECTD1, JMY, MGAT4C, CHD9, PCDHAC1, NR3C2, ATP9A, RMND5A, RGL1, PLCB1, PLPPR1, RANBP3L, ZBTB37, GAP43,
ADGRL1, SEMA6D, SEPTIN3, CERS6, MYH13, TRPS1, KRTAP5-1, FAM171A2, ZCCHC2, EXOC4, RXFP3, DYRK2, TAFA2, OR56B1, HR, TLR3, ZFAT, SPTAN1, TMEM229B, UVRAG, MAPRE2, IRAK3, SCARA5, MEI4, OR7K1P

Transcription factor: MEF2C (myocyte enhancer factor 2C)
